Organism: Drosophila melanogaster
Source: FlyEnrichr library GO Biological Process 2018
Set type: genes annotated to a Gene Ontology biological process

Genes (16):
- AP-2alpha (Adaptor Protein complex 2, alpha subunit)
- Apoltp (Apolipoprotein lipid transfer particle)
- Arf1 (ADP ribosylation factor 1)
- Chc (Clathrin heavy chain)
- Fife (fife)
- LpR2 (Lipophorin receptor 2)
- Moe (Moesin)
- Nedd4 (Nedd4)
- numb (numb)
- Sec71 (Secretory 71)
- Syt1 (Synaptotagmin 1)
- Syt4 (Synaptotagmin 4)
- Syx7 (Syntaxin 7)
- Tango1 (Transport and Golgi organization 1)
- Tao (Tao)
- wdp (windpipe)

Gene list: positive regulation of transport (GO:0051050)
